GO term: tRNA transcription by RNA polymerase III
Species: Caenorhabditis elegans
Database: Gene Ontology annotations
Description: The synthesis of transfer RNA (tRNA) from a DNA template by RNA polymerase III (Pol III), originating at a Pol III promoter.
Identifier: GO:0042797
Synonyms: tRNA transcription from Pol III promoter; tRNA transcription from RNA polymerase III promoter
Parent terms: is a transcription by RNA polymerase III; is a tRNA transcription
Aspect: biological process
Evidence codes: IBA biological aspect of ancestor

Genes annotated directly: involved in, IBA (5):
rpb-5, rpc-1, rpb-10, rpb-6, F26E4.4
